PMC3149747__F2
Homo sapiens, Harmonizome dataset PFOCR Pathway Figure Associations 2024

Extensive feedback and feedforward loops between Ras signaling and miRNAs (Pathway Figure Optical Character Recognition, )

Study: PMC3149747
Link: https://pfocr.wikipathways.org/figures/PMC3149747__F2.html
Set type: pathway
Association: protein-pathway associations extracted from figures in published literature
Measurement: association by literature curation

Genes (10):
APAF1, BTG2, FASLG, IRS1, MYC, PDCD4, RHOB, RREB1, SPRY1, SPRY2
